Organism: Dictyostelium discoideum
Source: Gene Ontology annotations
Aspect: biological process
Evidence codes: IEP expression pattern

Genes annotated directly (1):
- rblA (Rb-like protein): acts upstream of or within, IEP PMID:22768168

Further genes annotated to more specific terms (13):
cdc25, cut5, DDB_G0269744, DDB_G0274195, DDB_G0279177, DDB_G0279223, DDB_G0279263, DDB_G0291133, DDB_G0291842, DDB_G0293300, hus1, mre11, rad17

GO term: regulation of G2/M transition of mitotic cell cycle
Any signaling pathway that modulates the activity of a cell cycle cyclin-dependent protein kinase to modulate the switch from G2 phase to M phase of the mitotic cell cycle.
Identifier: GO:0010389
Synonyms: regulation of mitotic entry
Parent terms: is a regulation of mitotic cell cycle phase transition; is a regulation of cell cycle G2/M phase transition
Regulates: regulates G2/M transition of mitotic cell cycle
Child terms with annotated genes: positive regulation of G2/M transition of mitotic cell cycle (1); negative regulation of G2/M transition of mitotic cell cycle (12)
